Organism: Homo sapiens
Source: Harmonizome dataset JASPAR Predicted Transcription Factor Targets
Set type: transcription factor
Association: target gene-transcription factor associations predicted using known transcription factor binding site motifs
Measurement: association by computational motif search

Genes (68):
ATP6V0A2, GUCA2A, FOXH1, F2RL1, EMC6, POFUT2, DNAJC8, RABAC1, PRSS35, PLK1, VAMP7, BNIP5, CDPF1, LRFN2, L3MBTL1, SPTLC1, MYH10, SPSB2, FAM43B, SARS2, TSTD1, GARIN4, TGM1, ACTL10, RPP25L,
FXYD2, NETO2, RPS12, SLC8A2, NEK8, CUL4B, RNF208, DRAP1, MYMK, PDE8A, VAT1, PAF1, RRAS, FRS2, RDH8, TXK, NAPG, BEST2, HOATZ, ACAA1, RS1, CCDC9B, MEOX1, TNNC2, HIF3A,
BACC1, WNT9B, TESK2, PBXIP1, CCL28, MMGT1, BCAR1, SLC29A1, CDC14B, GIPR, STON1, ENTREP3, PIK3R1, MRGPRE, TMPRSS2, RAI1, SQOR, DHRSX

Gene set: KLF4
Kruppel-like factor 4 (gut).  (NCBI Entrez Gene Database, 9314)
Link: http://www.ncbi.nlm.nih.gov/gene/9314
